Body Weights And Measures
Homo sapiens, Enrichr library PhenGenI Association 2021

Set type: genes mapped to variants associated with a trait
Resource: https://www.ncbi.nlm.nih.gov/gap/phegeni

Genes (295):
MAST4, ZEB1, DCDC2C, MIR7977, FTH1P21, MEF2C-AS1, YTHDC2, CENPM, ABI3BP, TMEM106B, CDC73, RAD1P2, NR2F2-AS1, SNRPGP2, CLEC14A, KRT8P1, CHMP1B2P, HNRNPRP2, CCN2, COX6A1P3, ACTR3P3, B3GALT2, ANKRD13A, HNRNPA1P46, GTF3AP6,
TEX15, TPP2, AMPH, MIR4424, PPP1R2P8, ZFPM2, PGAM4P2, KRT8P21, COL21A1, MIR3976, TBX18, RPS6P4, IGSF11, MELK, AIPL1, PCDH15, FKBP1AP4, SOBP, MIR548AJ1, TBC1D32, LRRTM1, EXOC4, ACTR3BP5, DYNAP, SLC39A8,
SLC12A2, CREBBP, HNRNPKP3, BFSP2-AS1, ZFYVE16, AFF3, EIF4G3, CPZ, HECTD4, OSBPL9P3, ZNF804B, RPL23AP12, RASGRF2, BMP5, MIR5579, MAPRE1P1, PDGFC, ATP5F1C, CCDC85A, LMTK2, PACRG, SGCG, LOC339622, NPM1P48, RPSAP8,
HMX1, ERBB4, SLAIN1, RPL18P8, TXNDC16, CREB3L1, GDAP1, OR7L1P, KCNN2, PPP1R12A, FGF14-AS2, SLC17A8, LINC00871, RNA5SP69, MAP3K1, NTN4, FBN2, TRHDE, JKAMPP1, FAT4, PPP1R2P5, SEMA3A, LOC100507002, OR13H1, DRP2,
OR2BH1P, MACROH2A2, OBI1-AS1, RPL9P23, POM121L3P, SMARCE1P4, RAB9BP1, MIR4294, BFSP2, ADAM7, FTO, SASH1, LMNTD1, PHF21A, ARVCF, TENT5D, LOC152225, ARL6IP1P3, SPTLC1P5, ZNF703, RB1CC1, FLJ33581, OTOL1, ZPLD1, PLPP1,
ANKS1B, PPP2R3C, OR13K1P, PTPRT, GIN1, MIR216B, FAM9C, TYRP1, MAGEC1, CCNE1, BTF3P14, KHDRBS2, LINC00317, GAD2, TMEM225, FBXW11, CFAP418-AS1, SYF2P1, MRPS18BP2, SLC27A6, LINC00308, GUCY1A2, HNRNPA3P11, ALCAM, CDH18,
CADPS, SLC35B4, SMIM23, TMEM47, ELOBP3, SATB2, LINC00824, CELF6, CYFIP2, DYNLRB2, LINC01208, UNC5D, FGGY, NPBWR1, ZDHHC15, RP1, VPS50, PSMC1P3, PTPRG, MYBL1, NEIL3, NEFM, NR1H4, CNN2P6, URI1,
RPL7P45, RPL7AP57, SHOC1, LRATD2, PLCL1, RPSAP64, AVEN, EPDR1, MAGEC2, RAB28, CTBP2P5, MTND5P5, HLA-B, LINC00333, ITPK1, PGAM1P13, GS1-600G8.3, LINC00907, PPM1H, RANBP3L, FAM177A1, CHRM2, RPL26P19, KRT18P21, ARK2C,
SMARCA2, STARD3NL, LINC00977, GCSH, LINC00926, ELP4, ATRNL1, OR2AF1P, ZEB1-AS1, FUT9, PTTG2, TRR-TCT4-1, RNA5SP309, XRCC6P5, AKAP8P1, DLGAP1, GALC, RNA5SP275, MIR3660, CDH13, ANKRD50, RPL31P12, RNA5SP356, FAM47B, PTMAP8,
FBXL17, LOC401478, ANKRD7, SEC63P2, ZNF277, LINC00924, UFD1, RPL31P37, XKR4, PABPC1P8, SAMD5, UBE2D3P4, RPL32P8, PIK3C2B, NPM1P36, TBC1D1, EIF3KP1, ATP6V1G1P7, HK2P1, RNA5SP279, RPL21P99, TGFA, MIR4475, MECOM, RBMXP1,
RGPD4-DT, FNBP1P2, MIR5681A, MTND4P25, CAMSAP1, RPS6P24, WWOX, PTCHD1-AS, RPL31P32, COXFA4P2, MTPN, AGBL1, CCDC192, RFC3, AASS, LOC101927025, MAF, FHIT, HSD52, ADD1, KRT8P22, CNTN6, TRE-CTC12-1, PCAT1, MEGF10,
RNU7-65P, FLRT2, RPL31P31, GNAQ, FAM151B, RGS18, LOC101927178, RFC1, RPL7AP56, TOMM22P6, EPB41L3, CLEC3A, LOC102724404, NUDT12, THSD7A, RPL31P39, GLIS3, GUSBP1, AHCYP4, GRM8
